GO term: branched-chain amino acid metabolic process
Species: Schizosaccharomyces pombe
Database: Gene Ontology annotations
Description: The chemical reactions and pathways involving amino acids containing a branched carbon skeleton, comprising isoleucine, leucine and valine.
Identifier: GO:0009081
Synonyms: branched chain family amino acid metabolism
Parent terms: is a amino acid metabolic process; is a carboxylic acid metabolic process
Child terms with annotated genes: L-leucine metabolic process (8); branched-chain amino acid biosynthetic process (9); branched-chain amino acid catabolic process (2)
Aspect: biological process
Evidence codes: IEA electronic annotation

Genes annotated directly (1):
- eca39 (branched chain amino acid aminotransferase Eca39): involved in, IEA

Further genes annotated to more specific terms (9):
- snr1 (mitochondrial 37S ribosomal protein mS47)
- ilv5 (acetohydroxyacid reductoisomerase)
- leu3 (2-isopropylmalate synthase Leu3)
- ilv1 (acetolactate synthase catalytic subunit)
- ilv3 (dihydroxy-acid dehydratase)
- leu1 (3-isopropylmalate dehydrogenase)
- tda1 (threonine ammonia-lyase)
- leu2 (3-isopropylmalate dehydratase Leu2)
- ilv6 (acetolactate synthase regulatory subunit Ilv6)
